cytoplasmic side of membrane
Canis lupus familiaris, Gene Ontology annotations

The leaflet of a membrane that faces the cytoplasm, including any protein embedded in, attached to, or peripherally associated with it.

Identifier: GO:0098562
Parent terms: is a side of membrane
Child terms with annotated genes: cytoplasmic side of plasma membrane (110); cytoplasmic side of endosome membrane (5); cytoplasmic side of mitochondrial outer membrane (6); cytoplasmic side of transport vesicle membrane (1); cytoplasmic side of Golgi membrane (1); cytoplasmic side of endoplasmic reticulum membrane (23); cytoplasmic side of lysosomal membrane (5)
Aspect: cellular component
Evidence codes: IEA electronic annotation

Genes annotated directly (3):
- VAMP4 (vesicle associated membrane protein 4): is active in, IEA
- RASAL3 (RAS protein activator like 3): located in, IEA
- SNAP23 (synaptosome associated protein 23): is active in, IEA

Further genes annotated to more specific terms (148):
EFCAB7, GNAT2, IQGAP1, RGS16, AJAP1, SYAP1, FER, CFP, TRAF5, BORCS5, RNF31, OTULINL, GNAI2, NLRP10, HCK, GNAO1, CHMP4A, SAMD12, CHMP7, CDIP1, GNA13, C2CD2L, A0A8I3PWP4, MAP2K2, MYD88,
GNG13, GNB1, A0A8I3RYN2, DLG1, A0A8I3QD34, GPR88, GNGT1, CGAS, HM13, HKDC1, GNAT3, FRMD6, ANK1, GNAT1, GNG8, RHOA, SOCS3, KRAS, DEGS1, JAK2, RGS13, RPL27, SPTLC2, GNB3, PLEKHA4,
TRAF3, AKAP5, PTEN, JAK3, SNX18, LITAFD, LRRK2, MICALL1, CERS5, SPPL2B, GNG11, PTPN22, STAC2, PLCD4, SPPL3, ALG5, GNB2, HK1, G6PD, DSG1, JAK1, GNG14, BIRC2, GRK2, MYH9,
GNG3, KAT2A, MYO1F, RAB5A, GNB4, PPP3CA, ALG14, SPPL2A, RASA3, PTPN1, RGS21, GNGT2, GM2A, FRMD1, GNA14, GNAI3, FES, CHMP4B, GNA11, ESYT3, MTSS2, TRAF2, GNAI1, CYLD, PTPN7,
RGS18, KDSR, HK2, EPM2A, LDLRAP1, GNA15, MTSS1, RACGAP1, PLCD3, LITAF, GNAZ, NPC1, SQLE, RGS5, PTPN3, PKD2, RGS4, CHMP4C, CERS4, ALG2, GEM, PTPN4, PRMT8, ASPSCR1, PGM5,
GNAS, CERS2, AP4B1, SPPL2C, CDH1, GNA12, TH, GNG2, LSS, RGS1, LOC119877015, HK3, MIEN1, RASGRP4, GNAL, PKP4, EPM2AIP1, CERS1, GNG4, STAC, RGS2, FERMT2, GNAQ
